# PMC4558493-cddis2015190x3.xlsx-SOX4-Unnamed 1 SOX4

Organism: Homo sapiens
Source: Enrichr library Rummagene transcription factors
Set type: gene sets mined from supplementary tables of open-access papers
Resource: https://rummagene.com/

Genes (112):
- MAP2K5 (mitogen-activated protein kinase kinase 5)
- CCNG2 (cyclin G2)
- ARRB2 (arrestin beta 2)
- SIGMAR1 (sigma receptor chaperone 1)
- SPINK6 (serine peptidase inhibitor Kazal type 6)
- MLLT11 (MLLT11 transcription factor 7 cofactor)
- NRP1 (neuropilin 1)
- PCDHB10 (protocadherin beta 10)
- BAZ2B (bromodomain adjacent to zinc finger domain 2B)
- SLC2A1 (solute carrier family 2 member 1)
- NBEA (neurobeachin)
- AKR1B15 (aldo-keto reductase family 1 member B15)
- SMG5 (SMG5 nonsense mediated mRNA decay factor)
- LSM2 (LSM2 homolog, U6 small nuclear RNA and mRNA degradation associated)
- HUNK (hormonally up-regulated Neu-associated kinase)
- NCOA4 (nuclear receptor coactivator 4)
- EGR3 (early growth response 3)
- MSANTD3-TMEFF1 (MSANTD3-TMEFF1 readthrough)
- POLD1 (DNA polymerase delta 1, catalytic subunit)
- ANAPC5 (anaphase promoting complex subunit 5)
- RBP1 (retinol binding protein 1)
- MEF2C (myocyte enhancer factor 2C)
- GLUL (glutamate-ammonia ligase)
- LAMB1 (laminin subunit beta 1)
- NEDD9 (neural precursor cell expressed, developmentally down-regulated 9)
- IL6R (interleukin 6 receptor)
- LY6E (lymphocyte antigen 6 family member E)
- STK38L (serine/threonine kinase 38 like)
- PFKFB4 (6-phosphofructo-2-kinase/fructose-2,6-biphosphatase 4)
- DHRS13 (dehydrogenase/reductase 13)
- TMED2 (transmembrane p24 trafficking protein 2)
- E2F3 (E2F transcription factor 3)
- SEMG1 (semenogelin 1)
- METRN (meteorin, glial cell differentiation regulator)
- RNF122 (ring finger protein 122)
- CLN3 (CLN3 lysosomal/endosomal transmembrane protein, battenin)
- VASH2 (vasohibin 2)
- KDM3A (lysine demethylase 3A)
- CDKN3 (cyclin dependent kinase inhibitor 3)
- PLXNB1 (plexin B1)
- SLC22A15 (solute carrier family 22 member 15)
- SOX9 (SRY-box transcription factor 9)
- FUT8 (fucosyltransferase 8)
- DLGAP5 (DLG associated protein 5)
- IL10RB (interleukin 10 receptor subunit beta)
- PLK2 (polo like kinase 2)
- TNFRSF21 (TNF receptor superfamily member 21)
- HBP1 (HMG-box transcription factor 1)
- KCNQ2 (potassium voltage-gated channel subfamily Q member 2)
- GYG1 (glycogenin 1)
- RANBP2 (RAN binding protein 2)
- JUN (Jun proto-oncogene, AP-1 transcription factor subunit)
- TUBB3 (tubulin beta 3 class III)
- CANX (calnexin)
- PLIN2 (perilipin 2)
- TEAD2 (TEA domain transcription factor 2)
- POU2AF1 (POU class 2 homeobox associating factor 1)
- ACTB (actin beta)
- EFEMP1 (EGF-like fibulin extracellular matrix protein 1)
- PIK3R3 (phosphoinositide-3-kinase regulatory subunit 3)
- PTMA (prothymosin alpha)
- GAPDH (glyceraldehyde-3-phosphate dehydrogenase)
- ATP2B4 (ATPase plasma membrane Ca2+ transporting 4)
- PAM (peptidylglycine alpha-amidating monooxygenase)
- DICER1 (dicer 1, ribonuclease III)
- PTBP1 (polypyrimidine tract binding protein 1)
- PDGFA (platelet derived growth factor subunit A)
- DUSP5 (dual specificity phosphatase 5)
- SEMG2 (semenogelin 2)
- BIN1 (bridging integrator 1)
- CHFR (checkpoint with forkhead and ring finger domains)
- GPC2 (glypican 2)
- PDCD4 (programmed cell death 4)
- GCSH (glycine cleavage system protein H)
- RP2 (RP2 activator of ARL3 GTPase)
- NR2F6 (nuclear receptor subfamily 2 group F member 6)
- HNRNPL (heterogeneous nuclear ribonucleoprotein L)
- DOCK4 (dedicator of cytokinesis 4)
- BIRC5 (baculoviral IAP repeat containing 5)
- FGF6 (fibroblast growth factor 6)
- DLG3 (discs large MAGUK scaffold protein 3)
- LAMP1 (lysosome associated membrane protein 1)
- CCNB1 (cyclin B1)
- KIFC3 (kinesin family member C3)
- AKR1B10 (aldo-keto reductase family 1 member B10)
- LAPTM4B (lysosomal protein transmembrane 4 beta)
- CREB3L1 (cAMP responsive element binding protein 3 like 1)
- NAV3 (neuron navigator 3)
- MYB (MYB proto-oncogene, transcription factor)
- FHOD3 (formin homology 2 domain containing 3)
- TMEFF1 (transmembrane protein with EGF like and two follistatin like domains 1)
- TMEM14A (transmembrane protein 14A)
- PPP2R1B (protein phosphatase 2 scaffold subunit Abeta)
- NEIL3 (nei like DNA glycosylase 3)
- PCDHB9 (protocadherin beta 9)
- PRDM2 (PR/SET domain 2)
- CALD1 (caldesmon 1)
- SKP2 (S-phase kinase associated protein 2)
- ADAM10 (ADAM metallopeptidase domain 10)
- UCP2 (uncoupling protein 2)
- PARP1 (poly(ADP-ribose) polymerase 1)
- PEG10 (paternally expressed 10)
- EGFR (epidermal growth factor receptor)
- CTSC (cathepsin C)
- MTARC1 (mitochondrial amidoxime reducing component 1)
- DKK1 (dickkopf Wnt signaling pathway inhibitor 1)
- SCN1B (sodium voltage-gated channel beta subunit 1)
- NPNT (nephronectin)
- FOXQ1 (forkhead box Q1)
- MCCC2 (methylcrotonyl-CoA carboxylase subunit 2)
- ACTA1 (actin alpha 1, skeletal muscle)
- STAM (signal transducing adaptor molecule)

Study: PMC4558493
